Organism: Caenorhabditis elegans
Source: WormEnrichr library Phenotypes WormBase 2018
Set type: genes associated with a phenotype

Genes (17):
- cdc-48.2 (Transitional endoplasmic reticulum ATPase homolog 2)
- div-1 (DNA polymerase alpha subunit B)
- elb-1 (Ubiquitin-like domain-containing protein)
- F44B9.8 (putative replication factor C subunit 5)
- lrr-1 (PIF1/LRR1 pleckstrin homology domain-containing protein)
- mdt-30 (Glutamine/asparagine-rich protein mdt-30)
- pole-1 (DNA polymerase epsilon catalytic subunit)
- pole-2 (putative DNA polymerase epsilon subunit 2)
- rfc-3 (Replication factor C subunit 3)
- rfc-4 (Replication factor C subunit 4)
- sld-5 (DNA replication complex GINS protein SLD5;DNA replication complex GINS protein SLD5 C-terminal domain-containing protein)
- smk-1 (Serine/threonine-protein phosphatase 4 regulatory subunit 3-like central domain-containing protein)
- T04A8.7 (1,4-alpha-glucan branching enzyme)
- T24C4.5 (DNA primase)
- ufd-1 (Ubiquitin fusion degradation protein 1 homolog)
- unc-32 (V-type proton ATPase 116 kDa subunit a 1)
- xpo-1 (Exportin-1 C-terminal domain-containing protein;Importin N-terminal domain-containing protein)

Gene list: pace of P lineage defective early emb WBPhenotype:0000046
